Phenotype: decreased peroxisome degradation
Species: Schizosaccharomyces pombe
Database: PomBase single-locus phenotype annotations
Description: A cellular process phenotype in which the occurrence of pexophagy is decreased.
Identifier: FYPO:0000526
Synonyms: decreased pexophagy; reduced peroxisome degradation
Parent terms: is a abnormal metabolic process

Genes whose perturbation gives this phenotype (2):
- atg8 (autophagy-associated protein Atg8): atg8delta (deletion, microscopy) PMID:37553386
- hva22 (ER membrane organization protein, HVA22/TB2/DP1 family protein): hva22delta (deletion, Western blot assay) PMID:37191320; hva22delta (deletion, microscopy) PMID:37553386
